# dolichyl-phosphate beta-D-mannosyltransferase activity

Organism: Caenorhabditis elegans
Source: Gene Ontology annotations
Aspect: molecular function
Evidence codes: IBA biological aspect of ancestor; IEA electronic annotation

Catalysis of the reaction: GDP-mannose + dolichyl phosphate = GDP + dolichyl D-mannosyl phosphate.

Genes annotated directly (1):
- dpm-1 (Dolichol-phosphate mannosyltransferase subunit 1): enables, IEA; IBA

Identifier: GO:0004582
Synonyms: dolichol-phosphate-mannose synthase activity; DPM synthase activity
Parent terms: is a mannosyltransferase activity
